Organism: Homo sapiens
Source: Alliance of Genome Resources disease annotations
Evidence codes: IAGP association of genotype and phenotype; IEA electronic annotation

Associated genes (2):
- ANO5 (anoctamin 5): implicated via orthology, IEA based on Ano5 (Mmu) | implicated, IAGP PMID:23606453; IAGP PMID:20096397; IAGP PMID:22742934; 1 more
- FKTN (fukutin): implicated, IAGP PMID:17044012

Disease: autosomal recessive limb-girdle muscular dystrophy type 2L
An autosomal recessive limb-girdle muscular dystrophy that has material basis in homozygous or compound heterozygous mutation in the ANO5 gene on chromosome 11p14.
Identifier: DOID:0110284
Synonyms: anoctaminopathy; LGMD2L; limb-girdle muscular dystrophy type 2L
Parent terms: is a autosomal recessive limb-girdle muscular dystrophy
